EPHB6 (Homo sapiens): relations recorded in MSigDB transcription factor motif sets

EPHB6 has its expression controlled by CEBPA; CEBPB; FOXO4; HAND1; MAZ; MYOD1; OR5I1; PAX4; PDX1; SOX5; SOX9; SP1; TCF3.